Organism: Homo sapiens
Source: Harmonizome dataset HMDB Metabolites of Enzymes
Set type: metabolite
Association: protein-metabolite associations by manual literature curation
Measurement: association by literature curation

Genes (34):
APOA1, APOA4, APOA5, APOB, APOC3, APOE, CD36, CEL, CES1, CETP, CPT1A, CPT1B, CPT2, DGAT1, DGAT2, LIPA, LIPC, LIPE, LIPF, LIPG, LPL, MGLL, MOGAT1, MOGAT2, MOGAT3,
MTTP, P4HB, PLB1, PNLIP, PNLIPRP1, PNLIPRP2, PNPLA3, PNPLA4, SLC27A1

Set: TG(16:1(9Z)/22:4(7Z,10Z,13Z,16Z)/20:3n6)
Link: http://www.hmdb.ca/metabolites/HMDB48885
